# myotube cell development involved in skeletal muscle regeneration (GO:0014906)

Organism: Homo sapiens
Source: miEAA, GO Annotations indirect mature

microRNAs (6):
hsa-miR-31-5p, hsa-miR-6809-5p, hsa-miR-126-5p, hsa-miR-4795-3p, hsa-miR-6838-3p, hsa-miR-182-5p
